Organism: Drosophila melanogaster
Source: Gene Ontology annotations
Aspect: biological process
Evidence codes: IMP mutant phenotype

Genes annotated directly (2):
- fog (folded gastrulation): involved in, IMP PMID:28495958
- RhoGEF2 (Rho guanine nucleotide exchange factor 2): involved in, IMP PMID:28495958

GO term: apical constriction involved in ventral furrow formation
The actin-mediated process that results in contraction of the apical end of a polarized columnar epithelial cell, contributing to formation of a ventral indentation (furrow) from the blastoderm epithelium, which is internalized to form a tube in the interior of the embryo, marking the start of gastrulation.
Identifier: GO:0110072
Parent terms: is a apical constriction involved in gastrulation; part of ventral furrow formation
